ZNF750 (zinc finger protein 750)
Homo sapiens, ChEA3 tissue library, fibroblast

Content: genes co-expressed with the factor in samples of this tissue

Co-expressed genes (300):
ETF1P3, KRTAP15-1, RP11-431K24.2, CYP2A13, PXT1, IL6STP1, PRB1, ANKRD33, MYO1H, RTL1, CYP2D6, RP11-700P18.1, AC007041.2, H2BP1, VDAC1P11, AURKAP1, ATP8B5P, NEURL2, ZBTB45P1, RP11-570P14.1, RBKS, PSTPIP1, RP11-136C24.3, RABGGTB, ZSCAN23,
FTH1P2, MYL12BP1, EIF4A2P4, ZNF784, ZNF887P, AC069368.3, C19orf73, AXDND1, FAM81A, CBX8, CTD-3092A11.1, SNHG33, C9orf43, PMS2P7, RPL24P4, FAM106A, RP11-717K11.2, PRR3, ZNF324B, ZNF264, SNTG2, HTR1D, ZSCAN4, MAP3K14, FRG1HP,
WASHC2FP, SPPL2B, ASZ1, DAW1, RREB1, RBMX, TDRD9, ZNF702P, AC091493.1, UBTFL11, MS4A2, HOOK2, SUZ12P1, SNHG32, ZGPAT, FMNL1, FAAP24, CELF5, PDIA3P1, C19orf48P, RGS14, RP11-628J14.1, ZNF414, RP11-358L22.2, RILPL1,
CD3G, RBM33, RSRP1, NOP56, PCDHGB6, PCDHB11, EPPIN, C9orf78, RP11-61N20.3, ERICH5, NDUFS7, H2AC15, CCAR1, C4orf36, CNFN, ZNF214, RP11-451G4.2, USF1, TAF1D, SUGP1, TNFSF13B, RP11-726G1.1, ZNF200, CDC5L, FBXL2,
CHD5, RHD, ARHGAP11B, ZNF66, GPR35, TIPIN, RP11-864I4.1, ZNF417, SLC27A3, ZIC1, RP4-657E11.10, MMP25, ACYP2, MON1B, SPP2, MTND3P25, SERAC1, CDKL1, ZNF483, SFI1, HLA-DQA1, NIFKP4, AC098614.1, GRIA4, PIGX,
CD27, RP11-586D5.3, OPRK1, RPL21P135, MIGA1, ACSF3, SKIC3, NOP58, FAM86B1, CYB5R4, MTCYBP19, RALGPS1, STRADA, CELF4, C16orf54, LMO3, GPR157, ZNF160, ZNF333, TRIM72, SORD2P, HES7, MAPKBP1, PGBD4, CYP3A5,
ZSCAN2, TRIM9, SCAND3, ST7L, TIGD2, MSX1, SLC46A3, CSKMT, SIAE, SLITRK1, ALG14, SLC25A15, ZSWIM1, RASEF, RP11-701H24.9, SPPL3, PPIL6, RBM14, ALKBH6, C8orf76, ZBTB25, SLC25A48, HMGB3P20, GCM1, MS4A4E,
ZNF224, RPL7P9, GPLD1, ZNF792, PPP2R3B, LRRC37A, FBXO48, RP11-2I17.1, KIAA1755, SLC38A6, RP11-10O17.1, NEK5, MDGA2, RNF215, GPR137B, DPP6, GPATCH2, SMG8, AC079248.1, RPL29P33, ANKS4B, LEMD3, CACNA1D, ACVR1B, CICP22,
HEPACAM, METTL21A, NBPF10, AMD1P2, FAM76A, UBAP2, EPB41L4A, FOXD2, DCLRE1C, IKZF4, UST, GNB5, RP5-1063M23.3, TRIM66, LCA5, GNL3, EIF4A2, INTS6, PCDHA9, FKBP9P1, ZNF652, SCUBE1, SEC14L2, BBS5, RP11-307N16.7,
ZBTB5, KCNJ14, EMX2, EMP2, LTB4R, MTCO1P6, MC4R, KCNJ3, RP11-192H23.4, MAFF, PPIE, ABTB1, ZSCAN31, IRF7, RP11-98J23.1, H4C16, ST3GAL6, KLRD1, SRGAP2B, ZNHIT2, RSRC1, MAGED4, DPP9, SOCS5P3, ANKRD13D,
DMAC2L, IL1RAPL1, CDKN1B, RPL23A, MTHFD2P1, AC013262.1, BTN3A2, METTL1, ZFP37, SAMD11P1, SYNGAP1, PPP1R26P1, SRSF4, ADAMTSL3, DCD, RPS26P56, CCNDBP1, ASPNAT, ALS2CL, RP11-849F2.10, CFLAR, VAMP1, PIAS2, AC008686.1, YOD1,
NRM, PHB2, RP11-211G3.2, IPO4, AC006509.7, RP11-253M7.3, CCNI2, DDX39B, ZNF688, SMUG1, NOCT, RP11-359M6.2, H2AC21, LYPD4, PRR34, RP4-604A21.1, CCDC125, ELL, MMAA, ZNF22, ARSK, H2BC26, RP11-74B21.1, GNPTAB, MTND4P12
